# response to hydrogen sulfide

Organism: Macaca mulatta
Source: Gene Ontology annotations
Aspect: biological process
Evidence codes: IEA electronic annotation

Any process that results in a change in state or activity of a cell or an organism (in terms of movement, secretion, enzyme production, gene expression, etc.) as a result of a hydrogen sulfide stimulus.

Genes annotated directly (1):
- CNGA2 (cyclic nucleotide gated channel subunit alpha 2): involved in, IEA

Further genes annotated to more specific terms (1):
KDR

Identifier: GO:1904880
Synonyms: response to dihydridosulfur; response to sulfane
Parent terms: is a response to chemical
Child terms with annotated genes: cellular response to hydrogen sulfide (1)
